Disease: Experimental Mammary Neoplasms
Species: Homo sapiens
Database: Rat Genome Database disease ontology annotations
Description: Experimentally induced mammary neoplasms in animals to provide a model for studying human BREAST NEOPLASMS.
Identifier: DOID:9005233
Synonyms: Experimental Mammary Neoplasm
Parent terms: is a Animal Mammary Neoplasms; is a Experimental Neoplasms
Evidence codes: EXP inferred from experiment; IAGP association of genotype and phenotype; IDA direct assay; IEP expression pattern; IMP mutant phenotype; ISO sequence orthology

Genes annotated directly (292):
- SNX9: ISO PMID:27766425
- SOCS1: IMP PMID:20354188; ISO PMID:18381452
- HNRNPA1: EXP from CTD PMID:16316942
- RPL3: EXP from CTD PMID:16316942
- AKT1: ISO PMID:17210696
- MUC1: treatment, IDA PMID:23015160
- RASA1: EXP from CTD PMID:12606953
- DBI: EXP from CTD PMID:12376462
- CDH13: ISO PMID:18316604 | severity, ISO PMID:18316604
- CDK6: EXP from CTD PMID:25221644
- TKT (transketolase): EXP from CTD PMID:12376462
- BAK1: ISO PMID:19222350
- TP53: ISO PMID:17470299; ISO from CTD PMID:24809783 | disease progression, ISO PMID:18092324
- AQP1: EXP from CTD PMID:12376462
- CD274: treatment, ISO PMID:29043842
- ERBB4: IMP PMID:17203220
- WNT3A: ISO PMID:8065359; ISO PMID:9419423
- CD40 (CD40 molecule): ISO PMID:21137078
- YWHAZ: EXP from CTD PMID:12376462
- CDKN2A: ISO PMID:20681787 | disease progression, ISO PMID:18060046
- RPS14: EXP from CTD PMID:16316942
- KRT71: EXP from CTD PMID:16316942
- KITLG (KIT ligand): EXP from CTD PMID:16316942
- ACTG1 (actin gamma 1): EXP from CTD PMID:16316942
- S100A6: EXP from CTD PMID:16316942
- RBP1: EXP from CTD PMID:12376462; ISO PMID:12376462
- IL1RN: treatment, IDA PMID:21890879
- RXRA (retinoid X receptor alpha): ISO PMID:16344269
- KRT5 (keratin 5): EXP from CTD PMID:12376462
- TYMS: ISO PMID:9635926
- PTGS2: ISO PMID:18279516; ISO PMID:18676768; ISO PMID:21623034
- PPARA: EXP from CTD PMID:11137312
- ABCB1: ISO PMID:19654309
- ENO1: EXP from CTD PMID:12376462
- RNPEP: EXP from CTD PMID:16619500; ISO PMID:16619500
- AGT: treatment, IDA PMID:20837666
- BAD: severity, ISO PMID:20732338 | treatment, ISO PMID:23404339
- MMP13: severity, ISO PMID:18698413
- CAV1: ISO PMID:9685399 | onset, ISO PMID:15355971 | treatment, IMP PMID:15334058
- TFF1: EXP from CTD PMID:21283680
- PTPRB (protein tyrosine phosphatase receptor type B): treatment, ISO PMID:23899555
- SCARB1: EXP from CTD PMID:12376462
- CCR3: ISO PMID:21621198
- SOCS3: ISO PMID:18381452
- CASP3: severity, ISO PMID:20732338 | treatment, ISO PMID:23404339; ISO PMID:26699876
- TGFBR1: IMP PMID:12808151
- GGT1: EXP from CTD PMID:12376462
- NOTCH4: IAGP PMID:15531924
- CLU: disease progression, IMP PMID:23099883
- BCL2L1: treatment, ISO PMID:23404339
- MMP9 (matrix metallopeptidase 9): EXP from CTD PMID:21283680; ISO PMID:19725228 | treatment, ISO PMID:23359979
- FRMPD1: ISO PMID:17404222
- SHC1 (SHC adaptor protein 1): ISO PMID:31202267 | ameliorates, ISO PMID:31202267
- XIAP: EXP from CTD PMID:12766084
- S1PR1: EXP from CTD PMID:12376462
- WNT2: IDA PMID:8065359; IDA PMID:9419423
- LHCGR: ISO PMID:15044717
- FAS: ISO PMID:18094967
- PAK4: IMP PMID:20697354
- HIF1A: treatment, ISO PMID:17280655
- IL18BP: ISO PMID:18959458
- CNN3 (calponin 3): EXP from CTD PMID:12376462
- ACTN4 (actinin alpha 4): EXP from CTD PMID:12376462
- CA9: ISO PMID:17280655
- MAPK3 (mitogen-activated protein kinase 3): treatment, ISO PMID:29435821
- EGFR: EXP from CTD PMID:2523869; IMP PMID:17203220
- THRSP: EXP from CTD PMID:16316942
- F11R: IEP PMID:22120722
- AFP: EXP from CTD PMID:16322315
- TGFA: EXP from CTD PMID:8603490
- WNT3: IDA PMID:9419423; ISO PMID:9419423
- STAT3: EXP from CTD PMID:16316942; ISO PMID:16316942; ISO PMID:17483332
- RB1: EXP from CTD PMID:14522882
- COL5A1 (collagen type V alpha 1 chain): EXP from CTD PMID:12376462
- CAPZB (capping actin protein of muscle Z-line subunit beta): EXP from CTD PMID:16316942
- PKM: EXP from CTD PMID:16316942
- ABCG2: EXP from CTD PMID:22767648
- ADIPOQ (adiponectin, C1Q and collagen domain containing): disease progression, ISO PMID:19447866 | treatment, ISO PMID:22246620
- TNFSF10: EXP from CTD PMID:21252285
- UBE2I: EXP from CTD PMID:16316942; IDA PMID:15735760
- BAX: severity, ISO PMID:20732338 | treatment, ISO PMID:23404339
- TNF: ISO PMID:19755514
- EIF5A: EXP from CTD PMID:16316942
- FURIN: EXP from CTD PMID:12376462
- COL18A1: severity, ISO PMID:10766159
- UCP2 (uncoupling protein 2): EXP from CTD PMID:16316942
- CDH1: EXP from CTD PMID:16316942
- CDC42: EXP from CTD PMID:16316942
- ATP5IF1: EXP from CTD PMID:12376462
- HP: treatment, ISO PMID:23880232
- SELENOP (selenoprotein P): EXP from CTD PMID:12376462
- NUDT1: ISO PMID:12036445
- EPOR: treatment, ISO PMID:12118093
- XRCC3: EXP from CTD PMID:21283680
- PIN1: ISO PMID:22064478
- CCR5: IMP PMID:14597737; IMP PMID:22637726
- DUSP1: treatment, IEP PMID:20837666
- PDGFA: EXP from CTD PMID:12376462; ISO PMID:12376462; ISO PMID:16316942
- AURKA: EXP from CTD PMID:12124350
- LIN7A: EXP from CTD PMID:12376462
- CCND1: EXP from CTD PMID:12376462; ISO PMID:12376462; ISO PMID:12602925; 3 more
- BRCA1 (BRCA1 DNA repair associated): EXP from CTD PMID:12203372; IMP PMID:17505536; ISO PMID:12203372 | susceptibility, ISO PMID:18443292
- SPP1: EXP from CTD PMID:15318939
- SETD2: ISO PMID:27766425
- G0S2 (G0/G1 switch 2): EXP from CTD PMID:16316942
- ID1: EXP from CTD PMID:21283680
- PSMA4: EXP from CTD PMID:16316942
- LSR: EXP from CTD PMID:12376462
- ADCY5: EXP from CTD PMID:12376462
- TNFRSF10A: ISO PMID:17671220
- RPL6 (ribosomal protein L6): EXP from CTD PMID:12376462
- TNFRSF10B: ISO PMID:17671220
- FABP4: EXP from CTD PMID:16316942
- RCN1: EXP from CTD PMID:16316942
- BGN (biglycan): EXP from CTD PMID:35234341
- PTN: EXP from CTD PMID:16316942
- H2AX: treatment, ISO PMID:22384017
- MIR155: IDA PMID:29643534; IMP PMID:20354188
- SLC25A10: EXP from CTD PMID:12376462
- AGTR1 (angiotensin II receptor type 1): ISO PMID:18421211; ISO from CTD PMID:8389152
- ARHGAP5 (Rho GTPase activating protein 5): ISO PMID:10939588 | disease progression, ISO PMID:19703301
- TPM3: EXP from CTD PMID:12376462
- DDR1: EXP from CTD PMID:21283680; ISO PMID:29298894
- CSNK2A1: ISO PMID:11827167
- CCNE1: ISO PMID:12602925; ISO PMID:12649181
- AR: ISO PMID:12150826
- ALCAM: EXP from CTD PMID:16316942; ISO PMID:16316942
- CASP9 (caspase 9): ISO PMID:17297389; ISO PMID:20012353 | severity, ISO PMID:20732338 | treatment, ISO PMID:26699876
- BASP1: EXP from CTD PMID:12376462
- ANXA1: EXP from CTD PMID:12376462; ISO PMID:16316942
- PTGER1: EXP from CTD PMID:11751431
- CCNH: EXP from CTD PMID:12606953; ISO PMID:12606953
- PLK2: EXP from CTD PMID:12376462; ISO PMID:12376462
- ERBB2: EXP from CTD PMID:25221644; IMP PMID:17203220; ISO PMID:12150826; 1 more
- PTK2: EXP from CTD PMID:24809783; ISO PMID:15930288 | disease progression, ISO PMID:18056629
- EEF1A1: EXP from CTD PMID:12376462
- ITGB3: ISO PMID:22022542
- TERC (telomerase RNA component): ISO PMID:9857231
- CSN2: EXP from CTD PMID:16316942; ISO PMID:16316942
- ERBB3: IMP PMID:17203220
- PADI4: EXP from CTD PMID:12376462
- CDC25A: IMP PMID:17283130; ISO PMID:16951165; ISO PMID:17638870
- PARP1: treatment, ISO PMID:23404339
- MMP3: ISO PMID:10428026
- EPHX1: EXP from CTD PMID:12376462
- APOE: ISO PMID:22469977
- MDH2: EXP from CTD PMID:12376462
- ANXA4: EXP from CTD PMID:16316942
- KIT: ISO PMID:18445266
- CASK: EXP from CTD PMID:12376462
- GSK3B: treatment, ISO PMID:28810530
- CASP1: treatment, ISO PMID:10557324
- GATA3: EXP from CTD PMID:16316942
- WNT7A: ISO PMID:8065359; ISO PMID:9419423
- ID3 (inhibitor of DNA binding 3): EXP from CTD PMID:12376462
- PRDX2: EXP from CTD PMID:16316942
- DIO1: ISO PMID:11765219
- MAPK1: treatment, ISO PMID:29435821
- CDK2: ISO PMID:16924466
- TGFB1: ISO PMID:8466857
- PEBP1: EXP from CTD PMID:12376462
- RUNX1: ISO PMID:29435983
- FGF7: ISO PMID:9000125
- LPL: EXP from CTD PMID:12376462
- PTEN: onset, ISO PMID:18381417
- NCOA1: EXP from CTD PMID:21080969
- SOD2: EXP from CTD PMID:23964924
- SRSF2: EXP from CTD PMID:16316942
- CCNA2: ISO PMID:10713672
- LEP: treatment, ISO PMID:22246620
- WNT1: ISO PMID:8065359; ISO PMID:9419423
- SPINT2: EXP from CTD PMID:16316942
- BST2: ISO PMID:23806386 | disease progression, ISO PMID:23806386
- MMP2 (matrix metallopeptidase 2): EXP from CTD PMID:28574600; ISO PMID:19725228 | treatment, ISO PMID:23359979
- SCD: EXP from CTD PMID:12376462
- MYC: treatment, ISO PMID:22384017
- TDG: ISO PMID:9794235
- MAP2K3: IMP PMID:24233520
- ESR1: EXP from CTD PMID:15637090; ISO PMID:11759285; ISO PMID:15637090 | susceptibility, ISO PMID:18055862
- MT-CO1 (mitochondrially encoded cytochrome c oxidase I): EXP from CTD PMID:12376462
- PHB1: EXP from CTD PMID:12376462; ISO PMID:12376462
- IL6ST: EXP from CTD PMID:12606953
- EPO: treatment, ISO PMID:12118093
- FLT3: ISO PMID:10498246
- RELA: ISO PMID:16288051
- H19: ISO PMID:15170812
- DUSP6: EXP from CTD PMID:16316942
- TGFBR2: IMP PMID:12808151
- RELB: ISO PMID:16260626
- GLYCAM1: EXP from CTD PMID:16316942
- TXNIP: severity, ISO PMID:15170812
- PSME1 (proteasome activator subunit 1): EXP from CTD PMID:16316942
- MMP7: onset, ISO PMID:9850086
- GSN: ISO PMID:8895730
- WNT6: ISO PMID:9419423
- FN1: EXP from CTD PMID:12376462
- DNMT3B (DNA methyltransferase 3 beta): treatment, ISO PMID:24447120
- GH1: EXP from CTD PMID:12082019; ISO from CTD PMID:15528971; ISO PMID:17584969 | treatment, ISO PMID:6139974
- XDH (xanthine dehydrogenase): EXP from CTD PMID:12376462
- EZR: EXP from CTD PMID:12376462
- MMP1: treatment, IMP PMID:19622769
- PLAU: disease progression, ISO PMID:18052026
- FGF10 (fibroblast growth factor 10): ISO PMID:18421211
- MPZL1: EXP from CTD PMID:16316942
- ESR2: EXP from CTD PMID:15637090; ISO PMID:15637090 | treatment, ISO PMID:24078029
- ACTB: EXP from CTD PMID:16316942
- STAT1: ISO PMID:11325527
- TUBB2B: EXP from CTD PMID:12376462
- APAF1 (apoptotic peptidase activating factor 1): ISO PMID:14973070
- VAMP8: EXP from CTD PMID:16316942
- PRL: EXP from CTD PMID:16316942
- RASGRF2: EXP from CTD PMID:12606953
- HBA1: EXP from CTD PMID:12376462
- MGP: EXP from CTD PMID:12376462
- MMP15: ISO PMID:15895410
- IL10: EXP from CTD PMID:14999141
- KDR: IMP PMID:19888452; ISO PMID:15170218
- PIK3R1: EXP from CTD PMID:12606953
- RBP4: EXP from CTD PMID:16316942; ISO PMID:16316942
- SGK1: EXP from CTD PMID:16316942
- MAP2K7: EXP from CTD PMID:21317887
- PGAM1: EXP from CTD PMID:16316942
- TSC22D1 (TSC22 domain family member 1): EXP from CTD PMID:16316942
- WNT5B: ISO PMID:8065359
- CCND3: ISO PMID:12853979; ISO PMID:16311245
- BARD1: ISO PMID:18443292
- EFEMP1: EXP from CTD PMID:12376462
- GNAI2: EXP from CTD PMID:16316942
- TRPS1: EXP from CTD PMID:16316942
- PCP4: ISO PMID:19480007
- AGTR2: EXP from CTD PMID:8389152
- WNT7B: ISO PMID:8065359
- CD44: EXP from CTD PMID:21283680
- PCNA: ISO PMID:2567593
- INSIG1: EXP from CTD PMID:12376462
- RAN: EXP from CTD PMID:12376462
- HRAS: EXP from CTD PMID:11376698; ISO PMID:19652463
- SNCG: EXP from CTD PMID:16316942
- ACSL1: EXP from CTD PMID:16316942
- CASP7: treatment, IMP PMID:23979166; ISO PMID:23404339; ISO PMID:26699876
- SNRPD3: EXP from CTD PMID:16316942
- MTOR (mechanistic target of rapamycin kinase): ISO PMID:22349822
- CSF1: IMP PMID:15205327
- KRT7: ISO PMID:8570173
- ID4: EXP from CTD PMID:14633621
- CDKN1B: ISO PMID:15844214 | treatment, ISO PMID:22651929
- GSS: EXP from CTD PMID:12376462
- VDR (vitamin D receptor): ISO PMID:15333467
- H3-3B: ISO from CTD PMID:16316942
- ILK: IDA PMID:11704830
- STAT6: ISO PMID:11086031
- STAT5A: EXP from CTD PMID:12376462; ISO PMID:12376462; ISO PMID:15609129; 3 more | susceptibility, ISO PMID:12082622
- CCNB1: ISO PMID:11146550
- CAD: disease progression, ISO PMID:6030068
- GDA: EXP from CTD PMID:12376462
- TLE4: EXP from CTD PMID:12376462
- LGALS7: EXP from CTD PMID:16316942
- CDKL2: EXP from CTD PMID:25333262
- OXT: EXP from CTD PMID:15089975
- STMN1: EXP from CTD PMID:12376462
- CASP8: severity, ISO PMID:20732338
- AKT2: ISO PMID:17210696
- VEGFA: treatment, IDA PMID:21890879
- SOX9: EXP from CTD PMID:16316942
- EPCAM: EXP from CTD PMID:16316942
- NFE2L2: treatment, ISO PMID:22072621
- AREG: ISO PMID:10225449; ISO PMID:18421211
- PTBP1: EXP from CTD PMID:12376462
- DES: EXP from CTD PMID:12376462
- SLC12A2: EXP from CTD PMID:12376462
- MRC2: EXP from CTD PMID:16316942
- HMOX1: EXP from CTD PMID:16319139 | treatment, ISO PMID:23215791
- PRLR: EXP from CTD PMID:16316942; ISO PMID:16316942
- FBXO10: ISO PMID:17404222
- BCL2: treatment, ISO PMID:22668016; ISO PMID:23404339
- CSN3: EXP from CTD PMID:16316942; ISO PMID:16316942
- NSMF: EXP from CTD PMID:12376462
- HNRNPAB: EXP from CTD PMID:15538050
- PGR: EXP from CTD PMID:15637090
- IGF1: EXP from CTD PMID:15217511; ISO PMID:23342276
- ANTXR1: disease progression, IDA PMID:22085271
- CTNNB1: ISO PMID:17510243; ISO PMID:18060046
- CDK4: EXP from CTD PMID:12376462; ISO PMID:14522882 | susceptibility, ISO PMID:16413469
- TF: EXP from CTD PMID:16316942
- CDS1: EXP from CTD PMID:16316942
- MIF: EXP from CTD PMID:12376462
- THBS1: ISO PMID:15459484
- GATM: EXP from CTD PMID:16316942
- ALOX5AP: ISO PMID:18959458
- LNPEP: EXP from CTD PMID:16619500; ISO PMID:16619500
- FGF8 (fibroblast growth factor 8): ISO PMID:9840935
- STC2: ISO PMID:18959458

Shown not to apply (3):
- WNT5B : no association, ISO PMID:9419423
- WNT6 : no association, ISO PMID:8065359
- WNT7B : no association, ISO PMID:9419423
